Organism: Bos taurus
Source: Gene Ontology annotations
Aspect: cellular component
Evidence codes: IBA biological aspect of ancestor; IEA electronic annotation; IMP mutant phenotype; ISS sequence or structural similarity

Genes annotated directly (16):
- ACTA1 (actin alpha 1, skeletal muscle): is active in, IBA | located in, ISS; IEA
- ACTA2 (actin alpha 2, smooth muscle): located in, ISS
- ACTN1 (actinin alpha 1): is active in, IBA | located in, ISS
- ANXA6 (annexin A6): located in, IMP PMID:1423665
- BLOC1S6 (biogenesis of lysosomal organelles complex 1 subunit 6): is active in, IBA; IEA
- FBLIM1 (filamin binding LIM protein 1): located in, IEA; ISS | is active in, IBA
- FHL3 (four and a half LIM domains 3): is active in, IBA | located in, IEA
- FHOD1 (formin homology 2 domain containing 1): colocalizes with, IEA
- GAS2L1 (growth arrest specific 2 like 1): colocalizes with, IBA | located in, IEA
- GAS2L2 (growth arrest specific 2 like 2): colocalizes with, ISS; IBA | located in, IEA
- MYL12B (myosin, light chain 12B, regulatory): is active in, IBA | located in, IEA
- MYLK (myosin light chain kinase): located in, IEA | is active in, IBA
- NEBL (nebulette): located in, ISS; IEA
- PDLIM4 (PDZ and LIM domain 4): is active in, IBA | located in, ISS; IEA
- SEPTIN12 (septin 12): located in, ISS
- XIRP2 (xin actin binding repeat containing 2): colocalizes with, IBA; IEA

Genes annotated directly: located in, IEA (29):
- ZYX (zyxin)
- LIMA1 (LIM domain and actin binding 1)
- MYH9 (myosin heavy chain 9)
- CORO1B (coronin 1B)
- CALD1 (caldesmon 1)
- DIXDC1 (DIX domain containing 1)
- MYH7 (myosin heavy chain 7)
- AFAP1 (actin filament associated protein 1)
- LUZP1 (leucine zipper protein 1)
- VANGL2 (VANGL planar cell polarity protein 2)
- FAM107A (family with sequence similarity 107 member A)
- PPP1R12A (protein phosphatase 1 regulatory subunit 12A)
- DAAM1 (dishevelled associated activator of morphogenesis 1)
- EVL (Enah/Vasp-like)
- SEPTIN9 (septin 9)
- MYH14 (myosin heavy chain 14)
- ASB2 (ankyrin repeat and SOCS box containing 2)
- PALLD (palladin, cytoskeletal associated protein)
- SHROOM4 (shroom family member 4)
- DCTN4 (dynactin subunit 4)
- ABLIM3 (actin binding LIM protein family member 3)
- ACTN4 (actinin alpha 4)
- SYNPO2 (synaptopodin 2)
- SEPTIN7 (septin 7)
- DST (dystonin)
- SPEF1 (sperm flagellar 1)
- PPP1R12C (protein phosphatase 1 regulatory subunit 12C)
- AFAP1L1 (actin filament associated protein 1 like 1)
- PPP1R12B (protein phosphatase 1 regulatory subunit 12B)

Genes annotated directly: is active in, IBA (8):
- LDB3 (LIM domain binding 3)
- LPP (LIM domain containing preferred translocation partner in lipoma)
- PDLIM1 (PDZ and LIM domain 1)
- PDLIM2 (PDZ and LIM domain 2)
- PDLIM3 (PDZ and LIM domain 3)
- PDLIM7 (PDZ and LIM domain 7)
- SYNPO (synaptopodin)
- TRIP6 (thyroid hormone receptor interactor 6)

GO term: stress fiber
A contractile actin filament bundle that consists of short actin filaments with alternating polarity, cross-linked by alpha-actinin and possibly other actin bundling proteins, and with myosin present in a periodic distribution along the fiber.
Identifier: GO:0001725
Synonyms: stress fibre
Parent terms: is a actomyosin; is a contractile actin filament bundle
